Organism: Sus scrofa
Source: Gene Ontology annotations
Aspect: biological process
Evidence codes: IBA biological aspect of ancestor; IEA electronic annotation; ISS sequence or structural similarity

Genes annotated directly (4):
- ABCA1 (ATP binding cassette subfamily A member 1): involved in, IEA
- ABCA7 (ATP binding cassette subfamily A member 7): involved in, IEA
- APOE (apolipoprotein E): involved in, IEA; ISS
- APOM (apolipoprotein M): involved in, IBA; IEA

GO term: high-density lipoprotein particle assembly
The non-covalent aggregation and arrangement of proteins and lipids to form a high-density lipoprotein particle.
Identifier: GO:0034380
Synonyms: HDL assembly
Parent terms: is a plasma lipoprotein particle assembly
